RNF219
Homo sapiens, miEAA, miRTarBase mature

microRNAs (23):
- hsa-miR-101-3p
- hsa-miR-141-5p
- hsa-miR-148a-3p
- hsa-miR-148b-3p
- hsa-miR-152-3p
- hsa-miR-16-2-3p
- hsa-miR-192-5p
- hsa-miR-195-3p
- hsa-miR-215-5p
- hsa-miR-218-5p
- hsa-miR-338-5p
- hsa-miR-3662
- hsa-miR-412-3p
- hsa-miR-4276
- hsa-miR-4777-3p
- hsa-miR-5009-3p
- hsa-miR-548c-3p
- hsa-miR-636
- hsa-miR-6501-3p
- hsa-miR-6754-3p
- hsa-miR-6800-3p
- hsa-miR-6802-3p
- hsa-miR-6837-3p
